Organism: Homo sapiens
Source: KEA3, GTEx.coexp library
Content: genes co-expressed with the kinase across GTEx samples

Co-expressed genes (300):
DNM1, SAMD14, SPTBN4, PACSIN1, GRIA2, KIF3C, PRR36, MAP1A, CNKSR2, CYFIP2, RGS7, SEPTIN3, DNM3, RAB3A, KIAA0513, SCG3, FAM171A2, ACTL6B, HCN2, ADD2, EPB41L1, PIANP, FBXO2, GOLGA7B, MAP6,
SCN3A, SHISA7, NYAP1, RIMS4, CPT1C, USP11, KIF1A, VSTM2B, CTXN2, GPRASP3, FRRS1L, ASTN1, TMEM179, KCNQ2, JPH4, LINC01963, LRRTM2, SYP, MORN4, DPF1, CAMK2B, HSD11B1L, GRIN1, KCNJ9, ADGRL1,
ATP6V1G2, FAM234B, TAGLN3, DLGAP1, FAM169A, IQSEC3, AP3B2, ACSL6, TMEM132A, SULT4A1, SPOCK2, TRIM9, LHFPL4, MGAT3, GPRIN1, PCNX2, ATP13A2, TRIM46, KIF5C, RALYL, MIR124-2HG, BSN, PRKCZ, RPH3A, TCEAL5,
BEGAIN, CTNND2, CEND1, MAPRE3, CHST10, CAMTA1, TSPAN7, CCDC106, GPM6A, APBA2, INA, MAP7D2, BEX1, OPCML, FAIM2, KIRREL3, KRT222, RNF208, ASPNAT, ADGRB1, PPP2R2C, ADCY1, SERP2, PODXL2, BRINP1,
KIAA0319, HPCAL4, SNAP91, SNX32, SEPTIN5, NOVA2, ELAVL3, MYO5A, ZDHHC22, FBXO44, RNFT2, KHDC1, SYNGR3, TMEM240, CELF5, SLC25A22, BRSK1, LSAMP, PNMA8A, LMTK3, MAP3K10, ATP9A, SNAP25-AS1, RHBDL1, PGBD5,
NAPB, SMIM13, PANX2, NAP1L2, BEX2, CDK5R1, CEP15, CALM1, GNAZ, TTC9B, DPP6, ASPHD1, UNC5A, MAGEE1, MYT1L, NRSN2, TMEM59L, CDK5R2, IGSF8, LZTS3, SNTG1, PRRT3, SLC7A14, RTN1, RPS6KL1,
GDAP1, CASKIN1, LRRTM3, SEZ6L2, KCNIP4, KNDC1, KCNH3, DENND6B, PHACTR3, PRKACB, AAK1, STMN3, RAB6B, CACNA1B, KIF3A, PABPC1L2A, NALF1, NTM, CHRNB2, CA11, STX1A, ATP6V0E2, SCAMP5, REEP2, MAPK10,
CDIP1, ANK2, GPR19, LINC00641, SCN2B, RUNDC3A, NOS1AP, APBA1, ADGRB2, PDZD4, RAB39B, ASIC2, ADGRB3, CPNE6, BEND6, MTMR7, CLIP3, PHYHIP, WDR17, CACNG7, ANKRD34C-AS1, CELF3, NMNAT2, B4GALNT4, DEAF1,
ARHGAP44, PABPC1L2B, STXBP1, GPR162, SRGAP3, CORO2B, DLG4, TSPYL4, SVOP, GNG3, CADM2, APC2, DSCAM, SV2A, NAT14, TNK2, JAKMIP2, AGAP3, ARHGDIG, PRRT1, AMER3, IQSEC2, ARK2C, UNC80, B4GALNT1,
GABRB3, FAM131B, NOL4, KLC1, CPLX1, CRTC1, TCEAL6, PRKAR1B, C14orf132, ATP2B3, FBXO41, LGI1, GDI1, CDH10, EFR3B, DLG2, STX1B, FAM241B, LRRC4B, AGAP2, CELF4, CLSTN1, BEX4, FBLL1, GDAP1L1,
CIT, CRMP1, TPPP, GABRG2, KIAA1549L, ARNT2, UNC13A, GNAO1, RIPPLY2, GABBR1, FAM168A, CCDC184, SLC35F3, SLC22A17, MAPK8IP2, KCNA2, CDK5, UNC79, SLC12A5, PURG, MAPT, JPH3, SNCB, KBTBD11, TERF2IP,
VAMP2, FSD1, PDZD7, ASIC1, SYN1, CLASP2, SYT3, PPP1R3F, ATP2B2, TCEAL2, CGREF1, ABHD8, APBB1, MEGF8, ATP6V0A1, CSMD1, CLVS1, SLC6A17, NECAP1, SYT11, DLGAP3, NDRG4, BEX5, ATCAY, SNPH

Kinase: TTBK1 (tau tubulin kinase 1)
